Organism: Homo sapiens
Source: miEAA, GO Annotations indirect mature

microRNAs (290):
hsa-miR-3680-3p, hsa-miR-130b-3p, hsa-miR-4699-3p, hsa-miR-6853-5p, hsa-miR-7112-5p, hsa-miR-4287, hsa-miR-6507-3p, hsa-miR-335-5p, hsa-miR-762, hsa-miR-185-3p, hsa-miR-3187-5p, hsa-miR-548at-3p, hsa-miR-3689d, hsa-miR-3180-3p, hsa-miR-4701-5p, hsa-miR-425-5p, hsa-miR-4310, hsa-miR-627-3p, hsa-miR-548j-3p, hsa-miR-4752, hsa-miR-6829-5p, hsa-miR-6793-5p, hsa-miR-4439, hsa-let-7b-5p, hsa-miR-7157-5p,
hsa-miR-6502-5p, hsa-miR-4741, hsa-miR-19b-3p, hsa-miR-4688, hsa-miR-92b-3p, hsa-miR-5189-5p, hsa-miR-1301-5p, hsa-miR-6835-3p, hsa-miR-6781-5p, hsa-miR-4660, hsa-miR-6847-5p, hsa-miR-6789-5p, hsa-miR-106b-5p, hsa-miR-4467, hsa-miR-378g, hsa-miR-5197-3p, hsa-miR-3667-3p, hsa-miR-338-3p, hsa-miR-6778-3p, hsa-miR-6499-3p, hsa-miR-195-5p, hsa-miR-588, hsa-miR-4676-3p, hsa-miR-548l, hsa-miR-6872-5p,
hsa-miR-4704-5p, hsa-miR-8089, hsa-miR-584-3p, hsa-miR-3180, hsa-miR-558, hsa-miR-221-3p, hsa-miR-6770-5p, hsa-miR-484, hsa-miR-4664-5p, hsa-miR-1205, hsa-miR-653-3p, hsa-miR-3154, hsa-miR-128-1-5p, hsa-miR-3942-3p, hsa-miR-5001-5p, hsa-miR-23a-5p, hsa-miR-6780b-5p, hsa-miR-5571-3p, hsa-miR-301a-3p, hsa-miR-6134, hsa-miR-936, hsa-miR-7515, hsa-miR-4462, hsa-miR-373-5p, hsa-miR-4723-3p,
hsa-miR-4492, hsa-miR-612, hsa-miR-2110, hsa-miR-4693-3p, hsa-miR-577, hsa-miR-548z, hsa-miR-342-5p, hsa-miR-670-3p, hsa-miR-4650-5p, hsa-miR-548bb-3p, hsa-miR-95-5p, hsa-miR-548ay-3p, hsa-miR-374b-3p, hsa-miR-16-5p, hsa-miR-384, hsa-miR-1227-5p, hsa-miR-548d-3p, hsa-miR-125a-3p, hsa-miR-4311, hsa-miR-3187-3p, hsa-miR-4283, hsa-miR-371b-5p, hsa-miR-196a-5p, hsa-miR-374c-5p, hsa-miR-15b-5p,
hsa-miR-4747-5p, hsa-miR-4489, hsa-miR-487b-3p, hsa-miR-6833-5p, hsa-miR-374a-5p, hsa-miR-6816-5p, hsa-miR-6743-5p, hsa-miR-383-3p, hsa-miR-6722-3p, hsa-miR-181b-3p, hsa-miR-4671-3p, hsa-miR-3186-3p, hsa-miR-548aq-3p, hsa-miR-4685-3p, hsa-miR-450b-5p, hsa-miR-4425, hsa-miR-7975, hsa-miR-4524b-5p, hsa-miR-1910-5p, hsa-miR-129-5p, hsa-miR-4714-3p, hsa-miR-1972, hsa-miR-3151-5p, hsa-miR-6505-5p, hsa-miR-557,
hsa-miR-9500, hsa-miR-301b-3p, hsa-miR-455-3p, hsa-miR-548ah-3p, hsa-miR-375-3p, hsa-miR-5088-3p, hsa-miR-26a-5p, hsa-miR-4708-3p, hsa-miR-711, hsa-miR-6760-3p, hsa-miR-5002-3p, hsa-miR-7151-3p, hsa-miR-17-5p, hsa-miR-5100, hsa-miR-663a, hsa-miR-10a-5p, hsa-miR-507, hsa-miR-181b-2-3p, hsa-miR-744-5p, hsa-miR-454-3p, hsa-miR-7158-3p, hsa-miR-134-5p, hsa-miR-4435, hsa-miR-23b-5p, hsa-miR-4480,
hsa-miR-5196-5p, hsa-miR-20b-5p, hsa-miR-3670, hsa-miR-449a, hsa-miR-203b-3p, hsa-miR-6836-5p, hsa-miR-3133, hsa-miR-548ao-3p, hsa-miR-10b-5p, hsa-miR-3119, hsa-miR-34c-5p, hsa-miR-3912-5p, hsa-miR-3620-5p, hsa-miR-548aj-3p, hsa-miR-486-3p, hsa-miR-2467-3p, hsa-miR-646, hsa-miR-340-5p, hsa-miR-3678-3p, hsa-miR-1207-3p, hsa-miR-128-2-5p, hsa-miR-3148, hsa-miR-519d-3p, hsa-miR-155-5p, hsa-miR-1909-3p,
hsa-miR-487a-3p, hsa-miR-5047, hsa-miR-4638-3p, hsa-miR-34a-5p, hsa-miR-1908-5p, hsa-miR-6860, hsa-miR-503-5p, hsa-miR-148b-3p, hsa-miR-5690, hsa-miR-3183, hsa-miR-93-5p, hsa-miR-4498, hsa-miR-4271, hsa-miR-3147, hsa-miR-4295, hsa-miR-4767, hsa-miR-548ac, hsa-miR-25-5p, hsa-miR-4322, hsa-miR-1285-3p, hsa-miR-1301-3p, hsa-miR-4264, hsa-miR-3138, hsa-miR-424-5p, hsa-miR-6787-5p,
hsa-miR-7977, hsa-miR-4725-3p, hsa-miR-3136-5p, hsa-miR-449b-5p, hsa-miR-148a-3p, hsa-miR-6890-3p, hsa-miR-548s, hsa-miR-4537, hsa-miR-3973, hsa-miR-4277, hsa-miR-92a-3p, hsa-miR-4675, hsa-miR-4667-5p, hsa-miR-616-5p, hsa-miR-7111-3p, hsa-miR-892c-3p, hsa-miR-524-3p, hsa-miR-548x-3p, hsa-miR-4420, hsa-miR-6769b-3p, hsa-miR-506-3p, hsa-miR-127-3p, hsa-miR-5003-3p, hsa-miR-372-5p, hsa-miR-6851-5p,
hsa-miR-1-3p, hsa-miR-99a-5p, hsa-miR-6796-3p, hsa-miR-371a-5p, hsa-miR-4282, hsa-miR-4656, hsa-miR-452-5p, hsa-miR-564, hsa-miR-122-5p, hsa-miR-520g-3p, hsa-miR-3666, hsa-miR-590-3p, hsa-miR-6080, hsa-miR-186-5p, hsa-miR-140-3p, hsa-miR-4700-5p, hsa-miR-9-5p, hsa-miR-433-5p, hsa-miR-6516-5p, hsa-miR-4260, hsa-miR-552-3p, hsa-miR-5701, hsa-miR-124-3p, hsa-miR-22-3p, hsa-miR-1587,
hsa-miR-4255, hsa-miR-6085, hsa-miR-20a-5p, hsa-miR-4486, hsa-miR-5002-5p, hsa-miR-4524a-5p, hsa-miR-651-3p, hsa-miR-3910, hsa-miR-943, hsa-miR-197-3p, hsa-miR-3944-5p, hsa-miR-130a-3p, hsa-miR-4314, hsa-miR-655-3p, hsa-miR-6838-5p, hsa-miR-6132, hsa-miR-6813-5p, hsa-miR-520h, hsa-miR-149-5p, hsa-miR-4296, hsa-miR-548n, hsa-miR-361-3p, hsa-miR-548h-3p, hsa-miR-497-5p, hsa-miR-548am-3p,
hsa-miR-369-3p, hsa-miR-548ae-3p, hsa-miR-4671-5p, hsa-miR-365a-3p, hsa-miR-3714, hsa-miR-1245b-3p, hsa-miR-6820-5p, hsa-miR-525-3p, hsa-miR-4265, hsa-miR-593-5p, hsa-miR-4800-5p, hsa-miR-6814-3p, hsa-miR-3196, hsa-miR-194-3p, hsa-miR-15a-5p

microRNA set: negative regulation of activin receptor signaling pathway (GO:0032926)
